Organism: Macaca mulatta
Source: Gene Ontology annotations
Aspect: biological process
Evidence codes: IBA biological aspect of ancestor; IEA electronic annotation

Genes annotated directly (2):
- COMMD1 (copper metabolism domain containing 1): involved in, IBA; IEA
- USP6NL (USP6 N-terminal like): involved in, IEA; IBA

Genes annotated directly: involved in, IEA (6):
- RAB5B (RAB5B, member RAS oncogene family)
- RAB5A (RAB5A, member RAS oncogene family)
- RAB5C (RAB5C, member RAS oncogene family)
- RAB35 (RAB35, member RAS oncogene family)
- SGSM3 (small G protein signaling modulator 3)
- SORT1 (sortilin 1)

GO term: plasma membrane to endosome transport
Transport of a vesicle from the plasma membrane to the endosome.
Identifier: GO:0048227
Parent terms: is a vesicle-mediated transport
